# Nem1-Spo7 phosphatase complex

Organism: Danio rerio
Source: Gene Ontology annotations
Aspect: cellular component
Evidence codes: IBA biological aspect of ancestor; IEA electronic annotation; ISS sequence or structural similarity

A protein serine/threonine phosphatase complex that is involved in nuclear envelope organization, and contains proteins known in budding yeast as Nem1p and Spo7p.

Genes annotated directly (3):
- ctdnep1a (CTD nuclear envelope phosphatase 1a): part of, ISS
- ctdnep1b (CTD nuclear envelope phosphatase 1b): part of, ISS
- cnep1r1 (CTD nuclear envelope phosphatase 1 regulatory subunit 1): part of, IEA; ISS; IBA

Identifier: GO:0071595
Parent terms: is a protein serine/threonine phosphatase complex; is a membrane protein complex; part of nuclear outer membrane-endoplasmic reticulum membrane network
